Organism: Drosophila melanogaster
Source: Alliance of Genome Resources curated wild-type expression

Genes expressed here (2):
- Snmp1: (adult stage, immunohistochemistry) PMID:17943085; (adult stage, immunohistochemistry) PMID:18653762
- Orco (Odorant receptor co-receptor): (adult stage, immunohistochemistry) PMID:17943085

Further genes annotated to more specific terms (31):
acj6 amos ato ATP8B DIP-delta DIP-eta DIP-theta dpr10 dpr11 dpr2 dpr3 dpr5 dpr8 dpr9 Eip93F Fer1 fru IFT46 Or47b Or65a Or65b Or65c Or67d Or88a Oseg2
ppk23 ppk25 rn Ten-a Ten-m Xbp1

Structure: sensory neuron of trichoid sensillum
Any neuron (FBbt:00005106) that has sensory dendrite in some trichoid sensillum (FBbt:00005184).
Identifier: FBbt:00007292
Parent terms: is a eo neuron
Child terms with annotated genes: abdominal lesA neuron (2); abdominal lesC neuron (1); antennal olfactory receptor neuron of trichoid sensillum (29)
